TRIM22 (tripartite motif containing 22)
Homo sapiens, TransmiR v3, ChIP-seq

Level 1: binding at a predicted promoter (55):
hsa-mir-10395 hsa-mir-10401 hsa-mir-12128 hsa-mir-12136 hsa-mir-1225 hsa-mir-1290 hsa-mir-1302-5 hsa-mir-3122 hsa-mir-3137 hsa-mir-3155a hsa-mir-3158-2 hsa-mir-3180-5 hsa-mir-3183 hsa-mir-3529 hsa-mir-3615 hsa-mir-3648-1 hsa-mir-3678 hsa-mir-3679 hsa-mir-371b hsa-mir-4256 hsa-mir-4477a hsa-mir-4477b hsa-mir-4507 hsa-mir-4537 hsa-mir-4538
hsa-mir-4539 hsa-mir-4667 hsa-mir-4695 hsa-mir-4748 hsa-mir-4756 hsa-mir-5088 hsa-mir-548aa-2 hsa-mir-548d-2 hsa-mir-5708 hsa-mir-604 hsa-mir-6080 hsa-mir-615 hsa-mir-638 hsa-mir-6511b-1 hsa-mir-661 hsa-mir-6724-1 hsa-mir-6724-3 hsa-mir-6784 hsa-mir-6793 hsa-mir-6796 hsa-mir-6797 hsa-mir-6798 hsa-mir-6826 hsa-mir-6828 hsa-mir-6829
hsa-mir-6862-2 hsa-mir-6871 hsa-mir-6887 hsa-mir-9-3 hsa-mir-938

Level 2: binding at a promoter supported by high-throughput data (20):
hsa-mir-1227, hsa-mir-1254-1, hsa-mir-1273d, hsa-mir-1909, hsa-mir-3150a, hsa-mir-3177, hsa-mir-324, hsa-mir-4448, hsa-mir-4512, hsa-mir-4642, hsa-mir-4721, hsa-mir-4745, hsa-mir-4784, hsa-mir-6769a, hsa-mir-6789, hsa-mir-6874, hsa-mir-6879, hsa-mir-6882, hsa-mir-7111, hsa-mir-8077
